Organism: Homo sapiens
Source: CellMarker 2.0
Tissue: Breast
Condition: normal

Marker genes (10):
- Cytokeratin-14: experiment (PMID 26630681)
- Galectin-7: experiment (PMID 20382700)
- P-cadherin: experiment (PMID 17525625)
- ITGB1 (integrin subunit beta 1): reported as CD29; experiment (PMID 22940915)
- Calponin: experiment (PMID 17525625, 26630681)
- CD44 (CD44 molecule (IN blood group)): experiment (PMID 22940915)
- CKAP4 (cytoskeleton associated protein 4): experiment (PMID 12461063, 12502930, 12653579, 15024707, 16384708, 16398404, 17525625, 17580273, 26630681)
- Alkaline phosphatase: experiment (PMID 6639390)
- SMN1 (survival of motor neuron 1, telomeric): reported as SMA; experiment (PMID 16384708, 26630681)
- MME (membrane metalloendopeptidase): reported as CD10; experiment (PMID 26630681)

Cell type: Myoepithelial cell, Breast
Cell Ontology: CL:0000185
Papers: [Types of myoepithelial cell proliferation in dyshormonal breast dysplasias and benign breast tumors]. Arkhiv patologii 1983 (PMID 6639390) | p63 Staining of myoepithelial cells in breast fine needle aspirates: a study of its role in differentiating in situ from invasive ductal carcinomas of the breast. Journal of clinical pathology 2002 (PMID 12461063) | Immunohistochemical distinction of invasive from noninvasive breast lesions: a comparative study of p63 versus calponin and smooth muscle myosin heavy chain. The American journal of surgical pathology 2002 (PMID 12502930) | The relationship between p63 and p53 expression in normal and neoplastic breast tissue. Archives of pathology & laboratory medicine 2003 (PMID 12653579) | p63 expression in benign and malignant breast lesions. Histology and histopathology 2004 (PMID 15024707) | Myoepithelial cell cocktail (p63+SMA) for the evaluation of sclerosing breast lesions. Breast (Edinburgh, Scotland) 2005 (PMID 16384708) | The differential regulation of human telomerase reverse transcriptase and vascular endothelial growth factor may contribute to the clinically more aggressive behavior of p63-positive breast carcinomas. The International journal of biological markers 2006 (PMID 16398404) | Immunohistochemical staining of papillary breast lesions. Applied immunohistochemistry & molecular morphology : AIMM 2007 (PMID 17525625)
